# amino acid activation for nonribosomal peptide biosynthetic process

Organism: Caenorhabditis elegans
Source: Gene Ontology annotations
Aspect: biological process
Evidence codes: IBA biological aspect of ancestor

Activation of an amino acid for incorporation into a peptide by a nonribosomal process.

Genes annotated directly (2):
- W09D6.1 (AMP-dependent synthetase/ligase domain-containing protein): involved in, IBA
- nrps-1 (Fatty acid synthase): involved in, IBA

Identifier: GO:0043041
Parent terms: is a amino acid activation; part of nonribosomal peptide biosynthetic process
